Organism: Candida albicans SC5314
Source: Gene Ontology annotations
Aspect: cellular component
Evidence codes: IBA biological aspect of ancestor; IEA electronic annotation; ISO sequence orthology

Genes annotated directly (7):
- PEX14 (Pex14p): located in, ISO PMID:16978390 | is active in, IBA
- PEX19 (Pex19p): located in, ISO PMID:16978390 | is active in, IBA
- PEX2 (ubiquitin-protein ligase peroxin 2): located in, ISO PMID:16978390
- PEX5 (Pex5p): located in, ISO PMID:16978390 | is active in, IBA
- PEX11 (Pex11p): located in, ISO PMID:16978390 | is active in, IBA
- PEX13 (peroxin): located in, ISO PMID:16978390 | is active in, IBA
- CAALFM_CR06930WA (uncharacterized protein): located in, IEA

Genes annotated directly: is active in, IBA (19):
- CAALFM_C111010CA (uncharacterized protein)
- CAALFM_C200190CA (peroxisome biogenesis protein)
- CAALFM_C300210CA (uncharacterized protein)
- CAALFM_C304630WA (uncharacterized protein)
- CAALFM_C304800CA (uncharacterized protein)
- CAALFM_C400320CA (ubiquitin-protein ligase peroxin 10)
- CAALFM_C501350WA (uncharacterized protein)
- CAALFM_C601880WA (uncharacterized protein)
- CAALFM_C602020CA (uncharacterized protein)
- CAALFM_C602970CA (uncharacterized protein)
- CAALFM_C700120WA (uncharacterized protein)
- CAALFM_C703260CA (uncharacterized protein)
- HMG1 (hydroxymethylglutaryl-CoA reductase (NADPH))
- PEX1 (AAA family ATPase peroxin 1)
- PEX12 (ubiquitin-protein ligase peroxin 12)
- PEX3 (Pex3p)
- PEX6 (AAA family ATPase peroxin 6)
- PXA1 (ATP-binding cassette long-chain fatty acid transporter)
- PXA2 (ATP-binding cassette long-chain fatty acid transporter)

Further genes annotated to more specific terms (1):
- CAALFM_C701960WA (uncharacterized protein)

GO term: peroxisomal membrane
The lipid bilayer surrounding a peroxisome.
Identifier: GO:0005778
Synonyms: peroxisome membrane
Parent terms: is a microbody membrane; part of peroxisome
Child terms with annotated genes: extrinsic component of intraperoxisomal membrane (1)
